Organism: Homo sapiens
Source: Enrichr library lncHUB lncRNA Co-Expression
Set type: genes whose expression correlates most with the named gene across public RNA-seq samples
Resource: https://amp.pharm.mssm.edu/lnchub/

Genes (100):
AAAS, AGAP4, AGAP5, AGAP6, ANKS3, ARIH2OS, ATG4B, ATP5F1D, ATXN7L2, BCL2L2-PABPN1, BRICD5, C3orf62, CDK3, CDPF1, CENPT, CLASRP, DALRD3, DDX51, DMAP1, DPH7, DUSP28, DXO, E4F1, EME2, ENKD1,
FAM193B, FAM229A, FMC1, GLI4, HEXD, ING5, KLHDC4, LOC102724594, LUC7L, METTL26, MRPS26, MSH5-SAPCD1, MUTYH, MZF1, NAA80, NEIL1, NPIPA2, NPIPA8, NPIPB11, NPIPB12, NPIPB13, NPIPB3, NPIPB4, NPIPB6, NPIPB7,
NPRL2, OGFOD2, OXLD1, P2RY11, PABPN1, PAM16, PAXX, PCED1A, PET100, PHKG2, PIDD1, PLA2G6, PMFBP1, PNKP, POP5, PPP1R35, PPP2R3B, PRKRIP1, PRMT7, PRR22, PTOV1, QTGAL, QTRT1, RPAIN, RPL29,
SAPCD1, SCAND1, SF3A2, SNRNP35, SNRPA, SPSB3, SUGP1, TAF1C, TAF6L, TEPSIN, TIGD1, TMA7, TRMT1, TRPT1, TZMP1, U2AF1, UQCC6, WASHC1, YJU2B, ZBTB48, ZNF276, ZNF414, ZNF446, ZNF580, ZNF692

Gene set: SBNO1-AS1
